Organism: Homo sapiens
Source: ChEA3 tissue library, other lower GI
Content: genes co-expressed with the factor in samples of this tissue

Co-expressed genes (300):
RPL7P32, HMGN1P3, TEX13C, NPAP1P2, IGHVII-28-2, CMKLR2, SMARCE1P1, TMIGD2, EIF3LP1, PGBDF, AC111200.2, FAM187B, RP4-559A3.7, HNRNPCP9, AC009091.1, PLAAT3, RP11-395C3.1, ELOCP33, E2F6P3, SH2D3A, RP3-412A9.12, ADGRF1, HNF1B, DOCK11P1, IRX3,
UQCRHL, GNAL, NUS1P3, RPL5P31, PRSS27, CTRC, RP11-483G21.3, PNPT1, RHCE, PIGHP1, B4GALNT3, IL12RB1, AC009238.6, KCNJ14, FOXH1, TMPRSS4, RP11-114H23.3, PPP1R13L, HMGB1P20, FXNP2, AC073065.3, SH2D4A, KRT18P2, FAM177A1, RP11-34P1.2,
RP11-680E19.1, PNPLA1, BACE2, DEPP1, DUSP23, C2CD4B, ACKR1, AC096775.2, BNIP3P5, MTND2P12, TSPAN1, RP11-819M15.2, MYH4, EFNA1, NOL3, RP11-566K19.12, HOXB6, PRRG3, SLAMF6, CA6, NECTIN4, RP11-809N15.3, POM121L1P, FAAH2, RP11-124D2.7,
MIR9-1HG, PRR27, TSPAN15, AC009967.3, PANX2, SLC35E1, FBXW12, ELOBP2, XCL2, FITM2, LTBR, AC127070.1, GRAMD4P3, METTL21A, APOL1, CFL1P6, ARL5C, SRD5A3, SNX29, TRIM73, HEBP2, MORF4L1P5, SLPI, HMGB1P24, WHAMM,
PROSER2, CABP4, LINC00265-2P, RAB40B, FAM131A, NMT1, C6orf141, IRX5, MAP7, PSD4, RP11-383F6.1, HAP1, NFATC2IP, CXCL14, RP11-346I3.2, GOSR1, CEP104, SYTL3, CTD-2583A14.1, GAST, EDN1, RALBP1, TTPAL, ZNF688, SLC35E3,
CHRAC1, GCNA, RP11-599J14.2, PAX8, AC026150.6, RPS27P25, DYNC1I2, MDS2, DDX55, IHO1, C11orf52, BEND2, WDR59, KCTD9P3, NUPR1, RP11-192H23.4, CD7, CASZ1, GJB1, PAX2, DHRS3, RPL34P34, MINAR2, ZMYND8, AC069542.1,
LRRC8E, ZNF7, AP2A2, A2ML1, RP13-104F24.3, CTC-563A5.4, SIGLEC8, SCGB2A2, UNC93B1, CLEC4E, SLC30A2, RP11-358L22.2, UPF2, RHD, PCDH17, RP11-274E7.2, CD28, SLC16A3, CDK11A, DDX53, TNFAIP2, YPEL5P2, KCNG4, TMEM266, ADGRD2,
RP11-178C3.6, SFN, AC015688.3, WIPI2, PLXNA3, AP1M2, CHIAP2, SLC60A1, PRSS54, TANGO2, RP11-77H9.1, MAFF, PPP1R27, RP11-629F19.1, LRRFIP1, CHKB-CPT1B, LARP1B, TMC4, GARIN1B, BCAS2P2, NPIPB3, NOTCH4, EXPH5, NHERF2, DDX52,
RORC, SMARCC2, MIF4GD, ETFBKMT, LIMS3, ANKLE2, C1orf174, RP11-2I17.1, RP11-345J4.5, PRSS22, GADD45A, ANKRD18B, AC133965.1, AC074141.1, OPRD1, TOP6BL, LRRD1, HMGN1P24, GPR4, E2F3P2, PILRB, RP11-65B23.3, RP11-609L3.1, RPL5P12, GPAA1P2,
RP11-359M6.2, RP11-570L14.1, NBPF17P, AC110926.4, ATCAY, CCL14, DHDDS, IL20RB, ANKRD18A, S100A1, HDAC7, TNFSF10, CD24P4, MRI1, LIMK2, CMB9-22P13.1, CYP51A1P3, HRH1, FAM149A, GPX1, IGFL2, TCN1, TRIML2, CMTM7, SYAP1,
RP1-69B13.2, RP11-302F12.4, PCNAP3, RP11-158D2.1, RP1-69E11.3, RCE1, TPST2, CTC-543D15.1, RP5-1053E7.3, RIPPLY3, OR8G3, RP11-79E3.1, PKMP4, NFKBIB, ATOH8, BTN3A2, TMEM212, NLRC5, CFAP97D1, GIMAP7, GPRC5C, DIPK1B, TBX6, PMCHL1, ANKRD20A1,
C4BPA, CD200, IAPP, RDH13, ELMOD1, ANKRD55, ZNF396, ZBTB8B, AC108938.5, BX842568.2, CCL5, NARF, WDR45B, HOXB5, RPSAP36, ECSCR, PHAF1, CCL16, MPHOSPH8, OR1N1, UCP2, ILDR1, APOL2, MT1B, ORMDL2

Transcription factor: ZNF683 (zinc finger protein 683)
